NEK11 (NIMA related kinase 11)
Homo sapiens, KEA3, The Kinase Library library

Content: substrates predicted from peptide-array kinase motifs

Predicted substrates (887):
AANAT, AATF, ABCC4, ABI1, ABI2, ABL2, ABLIM1, ACAP1, ACD, ACTA1, ACTA2, ACTB, ACTC1, ACTG1, ACTG2, ACTN1, ACTN2, ACTN3, ACTN4, ACVR1B, ADAM10, ADAM17, ADAR, ADARB1, ADCY2,
ADCY5, ADGRL1, ADRA1D, ADRB2, AFAP1, AFDN, AGFG1, AGMO, AGPS, AGTR1, AHDC1, AHNAK, AIP, AKAP12, AKNA, AKT1, AKT2, AKT3, ALYREF, AMER1, AMOT, AMPD1, ANAPC1, ANK2, ANKRD50,
ANO6, ANXA11, ANXA2, APLP2, APP, AQP9, ARAP3, ARHGAP17, ARHGAP18, ARHGAP21, ARHGAP25, ARHGAP35, ARHGAP39, ARHGEF17, ARHGEF3, ARMC1, ARPC4, ARPC4-TTLL3, ASAP1, ASPSCR1, ATAD2B, ATF2, ATG4B, ATP5F1A, ATP8B1,
ATXN2L, AURKB, AURKC, BAIAP2L1, BANK1, BAX, BAZ2A, BCAR1, BCAR3, BCL9L, BCLAF1, BDP1, BIN1, BIRC5, BLTP1, BLTP2, BLVRA, BMPER, BNIP3, BORA, BORCS6, BRAF, BRAP, BRCA1, BUB1,
BUB1B, CAD, CAMK2D, CAMK2G, CAMSAP2, CAMSAP3, CAPZB, CARD9, CARHSP1, CASK, CASP7, CASP9, CASR, CASS4, CCDC6, CCDC85C, CCNF, CCNY, CCT3, CCT6A, CD36, CD5, CD7, CD99L2, CDC42BPA,
CDC42EP1, CDC7, CDCA2, CDCA3, CDCA7, CDK1, CDK11A, CDK11B, CDK13, CDK7, CDKN2A, CDR2L, CELSR2, CENPT, CEP104, CEP135, CEP43, CEP72, CGN, CHAF1A, CHCHD3, CHEK2, CHTF18, CIC, CISD2,
CKAP2, CLASP2, CLCN1, CLDN18, CLK2, CLK3, CMKLR1, CNN1, CNTROB, COBL, COBLL1, COL17A1, CORO1B, CPAP, CREBBP, CRIP1, CSMD3, CSNK2B, CSRP1, CSRP2, CTDSPL, CTDSPL2, CTNND1, CTPS1, CTTN,
CYBA, CYBRD1, CYFIP1, CYP2E1, CYTH2, DAG1, DAPK3, DAPP1, DBNL, DCBLD1, DCBLD2, DDIAS, DDX1, DDX17, DDX20, DDX21, DDX39A, DDX46, DDX56, DENND1A, DENND1C, DENND3, DENND4A, DES, DGKG,
DIAPH3, DIP2A, DIP2B, DIP2C, DLC1, DLG1, DLG4, DLG5, DMWD, DNMBP, DNMT1, DOCK10, DOCK5, DOCK6, DOCK7, DOCK8, DPH2, DSN1, DSP, DUOX1, DUT, DVL3, ECE1, ECT2, EDNRA,
EEF1A1, EEF1A2, EEF2K, EGFR, EHD2, EHD4, EIF2AK2, EIF3E, EIF4EBP1, EIF4EBP2, EIF4G1, EIF5A, EIF5AL1, ELFN1, ENAH, ENPP1, ENPP2, ENPP3, ENPP4, EPB41L4B, EPPK1, EPRS1, EPS8, EPS8L1, EPS8L2,
ERBB2, ERBB4, ERBIN, ERRFI1, ESAM, ETV1, ETV5, EXOSC1, EXPH5, EZR, F11R, F2R, FAM168B, FARP2, FBLIM1, FBXW2, FBXW7, FCGR2A, FERMT2, FERMT3, FGG, FHOD1, FIGNL1, FLNA, FMNL2,
FNBP1, FOXG1, FOXK1, FOXO1, FOXO3, FRAS1, FRMD4B, FRYL, FSCN1, FTSJ1, G6PD, GANAB, GARRE1, GCLM, GDI2, GIPC1, GIPC3, GIT2, GJA1, GLO1, GMNN, GPATCH8, GPI, GPKOW, GPR37,
GPRC5B, GPX1, GRIN1, GSDMC, GSDME, GSK3B, GTF2E2, GTSE1, GULP1, H1-0, H1-1, H1-2, H1-3, H1-4, H1-5, H1-6, HASPIN, HAUS6, HAUS8, HCK, HCN1, HCN2, HDAC4, HDAC5, HELLS,
HEPH, HLA-A, HNRNPA2B1, HNRNPC, HNRNPCL1, HNRNPCL3, HNRNPCL4, HNRNPL, HNRNPLL, HOXA9, HRH1, HSF4, HSP90AA1, HSP90AB1, HSPB8, HUWE1, IGF2BP3, IL16, IL2RA, ILF3, ILK, INCENP, INF2, INPP4A, IP6K1,
IRF5, IRS1, IRS2, IRS4, ITGB3, ITPR2, JAK1, JARID2, JPH1, JUND, JUP, KANSL1, KATNA1, KCNA5, KCND3, KCNJ1, KCNJ5, KCNQ2, KCNQ3, KCNQ4, KDM5A, KHDRBS1, KIAA0930, KIAA1549L, KIAA1671,
KIF4A, KLF10, KMT2D, KPNA2, KPNA3, KPNA6, KRT18, KRT6A, KRT6C, KSR1, KTN1, LARP1, LATS1, LATS2, LCP2, LDB1, LDHA, LIG3, LIMK2, LIMS1, LIX1L, LMNA, LPAR1, LRCH1, LRCH2,
LRP2, LRRC8D, LRSAM1, LSM14B, LSM6, LZTS2, MADD, MAP1B, MAP1LC3B, MAP3K11, MAP3K20, MAP3K3, MAP3K9, MAP4, MAP4K1, MAP4K2, MAP4K3, MAP7, MAP7D1, MAP7D3, MAPK15, MARCHF6, MARCKS, MARK3, MARS1,
MASTL, MAZ, MCTS1, MED29, MID1IP1, MIS18BP1, MKNK2, MLPH, MOB1A, MOB1B, MOB3A, MPHOSPH6, MPHOSPH9, MPP2, MSH3, MSH6, MSN, MSX2, MTCL1, MTF1, MTMR10, MYBPC1, MYCT1, MYG1, MYH1,
MYH13, MYH14, MYH2, MYH7, MYH9, MYL9, MYO10, MYO18A, MYO1G, MYO9B, MYOD1, MYOM1, MYOZ3, N4BP1, NAB2, NANOG, NAV1, NCAPH, NCF4, NCOA3, NDRG2, NEB, NEK6, NEO1, NF1,
NF2, NFE2L2, NFIC, NHERF1, NHSL1, NHSL3, NOLC1, NOP2, NOS3, NOTCH2, NOX5, NPM1, NR1H4, NR1I2, NR1I3, NR2F6, NR3C1, NSD2, NUAK2, NUMA1, NUMB, NUMBL, NUP107, NUP153, NUP93,
NUP98, NVL, OBI1, OBSCN, OSBPL10, P4HA1, P4HB, PA2G4, PABPC1, PACSIN2, PAK2, PAK4, PAK6, PALM2AKAP2, PALS1, PARD6B, PARVA, PARVB, PASK, PCIF1, PCM1, PDCD10, PDE3A, PDGFRA, PDLIM5,
PDPK1, PDZK1IP1, PEBP1, PELI1, PFKFB2, PFKM, PFKP, PGK1, PHIP, PHLPP1, PI4KA, PIGB, PIK3AP1, PINK1, PIP4K2A, PITPNA, PKN1, PKP1, PKP2, PKP3, PKP4, PLA2G4A, PLD1, PLD2, PLEK,
PLEK2, PLEKHA5, PLXNA1, PLXNB1, PNISR, PNP, POF1B, POLD2, POLDIP3, POLR1G, PPFIBP1, PPHLN1, PPIA, PPIP5K1, PPP1R13L, PPP1R3G, PPP2R5A, PPP2R5C, PPP2R5D, PRAG1, PRC1, PREX1, PRKAB1, PRKACA, PRKACB,
PRKACG, PRKCA, PRKCB, PRKCD, PRKCG, PRKCH, PRKCQ, PRKG1, PRPF31, PRRC2C, PTK2, PTP4A1, PTP4A2, PTPN11, PTPN13, PTPN14, PTPN22, PTPN23, PTPN6, PTPRA, PTPRJ, PUM1, PUM2, PYM1, RAB11FIP1,
RAB1A, RAB1B, RAB23, RAB25, RAB35, RAB40C, RAB42, RAB44, RACGAP1, RACK1, RAD17, RAD54B, RAD9A, RAF1, RAI14, RALGAPA2, RALY, RAN, RANBP2, RANGAP1, RAPH1, RASA1, RASA4, RASA4B, RASGRP1,
RASGRP3, RASSF1, RASSF8, RB1, RBL2, RBM28, RBM39, RDX, REEP3, REEP4, RELA, RELB, REPS1, RET, REV3L, RFX7, RGPD1, RGPD2, RGPD3, RGPD4, RGPD5, RGPD6, RGPD8, RGS18, RGS3,
RHPN2, RIC1, RICTOR, RIF1, RIGI, RING1, RIPOR2, RIPOR3, RMI1, RNF123, ROBO1, ROCK1, RPL10, RPL15, RPL18, RPL28, RPL4, RPL7, RPP38, RPS17, RPS21, RPS27A, RPS3, RRP15, RRP1B,
RTKN, RTTN, RUNX2, RUNX3, S1PR1, SAMSN1, SAR1B, SBF1, SBF2, SBNO1, SCAMP4, SCN1A, SCN5A, SCRIB, SDCBP, SDK2, SEC23A, SEMA6B, SENP3, SEPHS1, SEPTIN5, SERPINB9, SFMBT1, SFRP4, SFXN5,
SGCB, SH2D4B, SH3BP2, SH3RF2, SHB, SHC1, SHKBP1, SHOC2, SHROOM3, SIK3, SLAIN2, SLAMF6, SLC12A1, SLC12A2, SLC12A3, SLC1A3, SLC20A2, SLC31A1, SLC44A2, SLC4A1, SLC6A3, SLC6A4, SLC8B1, SLFN11, SLK,
SMCR8, SNAI1, SNAI2, SNRK, SNRPA1, SOCS6, SPIRE1, SPTAN1, SPTBN1, SPTBN2, SRCAP, SRFBP1, SRGAP2, SRXN1, SSH2, SSRP1, SSX2IP, STIL, STK10, STK11, STK26, STK38, STK38L, STK39, STON2,
STYX, SUCLG1, SUN1, SYK, SYNM, SYNPO, SYNPO2, SYNRG, SYT6, TACC2, TACC3, TAF2, TALDO1, TANC1, TAOK1, TAOK2, TARS1, TBC1D1, TBC1D10C, TBC1D2, TBC1D4, TBC1D5, TCF20, TCOF1, TERF1,
TERF2IP, TGFBR1, THRAP3, TIRAP, TJP1, TKT, TMEM169, TMEM192, TMEM74, TNFRSF4, TNIK, TNKS, TNNI3, TNRC18, TNS1, TNS3, TOR4A, TP53, TP53BP1, TPD52L1, TPD52L2, TPX2, TRAF2, TRAM1, TRIM17,
TRIM2, TRIM25, TRIM3, TRIO, TRIP12, TRIR, TRMT11, TRPV6, TSLIG3A, TTC7A, TTF1, TTI2, TTK, TTN, TUBA1A, TUBA1B, TUBA1C, TUBA3C, TUBA3D, TUBA3E, TUBB1, TUT7, UBA52, UBAP1, UBASH3B,
UBB, UBC, UBE2I, UBE2O, UBXN1, UFD1, UGP2, ULK1, ULK3, UNG, UNK, USP24, USP31, USP43, USP54, UTP15, UTP25, VAMP5, VASP, VCL, VCP, VDAC1, VDAC2, VDAC3, VDR,
VEPH1, VIM, VWF, WDR11, WDR20, WDR24, WDR62, WIPF1, WIPF2, XRCC1, XRCC4, XRCC5, XRCC6, XRN1, YBX3, YTHDF3, ZBTB2, ZC3H13, ZC3HAV1, ZCCHC17, ZCCHC7, ZDHHC5, ZDHHC8, ZFHX2, ZFHX3,
ZFHX4, ZIC1, ZIC2, ZIC5, ZKSCAN1, ZNF268, ZNF592, ZNF608, ZNF622, ZNF638, ZNF687, ZRANB2
